Organism: Homo sapiens
Source: MSigDB 2026.2.Hs, KEGG MEDICUS pathways

Members (16):
PPP2CA, PPP2CB, PPP2R1A, PPP2R1B, PPP2R2A, PPP2R2B, PPP2R2C, PPP2R2D, PPP2R3A, PPP2R3B, PPP2R3C, PPP2R5A, PPP2R5B, PPP2R5C, PPP2R5D, PPP2R5E

Gene list: KEGG_MEDICUS_PATHOGEN_HPV_E7_TO_PP2A_AKT_SIGNALING_PATYWAY
Pathway Definition from KEGG: E7 -| PP2A. HPV E7 to PP2A-AKT signaling patyway. Pathway ID: N00356. Pathway type: Pathogen. Pathway class: nt06166 Human papillomavirus (HPV).
Exact source: N00356
